# Allergic Rhinoconjunctivitis

Organism: Rattus norvegicus
Source: Rat Genome Database disease ontology annotations
Evidence codes: ISO sequence orthology

Conjunctivitis and rhinitis due to hypersensitivity to various allergens.

Genes annotated directly (4):
- Cyp2c6 (cytochrome P450, family 2, subfamily C, polypeptide 6): treatment, ISO PMID:26416193
- Il3 (interleukin 3): susceptibility, ISO PMID:23953855
- Npsr1 (neuropeptide S receptor 1): susceptibility, ISO PMID:18305139
- Tnc (tenascin C): ISO PMID:18305139 | susceptibility, ISO PMID:18305139

Identifier: DOID:9000252
Parent terms: is a allergic conjunctivitis; is a allergic rhinitis
